Organism: Homo sapiens
Source: Enrichr library DSigDB
Set type: genes related to a drug: targets, kinase assay hits, perturbation signatures and literature links
Resource: http://tanlab.ucdenver.edu/DSigDB/DSigDBv1.0/

Genes (28):
- NCOA1 (nuclear receptor coactivator 1)
- HRH2 (histamine receptor H2)
- FGF2 (fibroblast growth factor 2)
- CYP2C19 (cytochrome P450 family 2 subfamily C member 19)
- SLC22A3 (solute carrier family 22 member 3)
- SLC22A2 (solute carrier family 22 member 2)
- BRAF (B-Raf proto-oncogene, serine/threonine kinase)
- MMP1 (matrix metallopeptidase 1)
- IL1B (interleukin 1 beta)
- MAPK1 (mitogen-activated protein kinase 1)
- IL12B (interleukin 12B)
- IL18 (interleukin 18)
- ABCB6 (ATP binding cassette subfamily B member 6 (LAN blood group))
- IL10 (interleukin 10)
- SLC22A8 (solute carrier family 22 member 8)
- ICAM1 (intercellular adhesion molecule 1)
- FGF21 (fibroblast growth factor 21)
- IFNG (interferon gamma)
- PRL (prolactin)
- GAST (gastrin)
- TNF (tumor necrosis factor)
- FOS (Fos proto-oncogene, AP-1 transcription factor subunit)
- CD80 (CD80 molecule)
- KDM4A (lysine demethylase 4A)
- PPARG (peroxisome proliferator activated receptor gamma)
- MAPK3 (mitogen-activated protein kinase 3)
- SLC22A1 (solute carrier family 22 member 1)
- IL12A (interleukin 12A)

Gene list: PEPCID CTD 00007086
